Structure: pharyngeal mesoderm
Species: Danio rerio
Database: Alliance of Genome Resources curated wild-type expression
Identifier: ZFA:0001467
Parent terms: is a mesoderm; part of pharynx
Aspect: zebrafish anatomy

Genes expressed here (8):
- grem2b (gremlin 2, DAN family BMP antagonist b): (Segmentation:26+ somites, RNA in situ) PMID:23223679
- edn1 (endothelin 1): (Pharyngula:Prim-5, RNA in situ) PMID:20178782
- nkx2-5 (NK2 homeobox 5): (Pharyngula:Prim-5, RNA in situ) PMID:24161929; (Pharyngula:Prim-5, RNA in situ) PMID:31091225; 2 more
- hey2 (hes related family bHLH transcription factor with YRPW motif 2): (Segmentation:20-25 somites, RNA in situ) PMID:30355727; (Pharyngula:Prim-5, RNA in situ) PMID:30355727
- hand2 (heart and neural crest derivatives expressed 2): (Pharyngula:Prim-5, RNA in situ) PMID:29140249
- dlx2a (distal-less homeobox 2a): (Pharyngula:Prim-5, RNA in situ) PMID:28642734
- tbx1 (T-box transcription factor 1): (Segmentation:20-25 somites, RNA in situ) PMID:30355727; (Segmentation:14-19 somites, RNA in situ) PMID:30355727
- ltbp3 (latent transforming growth factor beta binding protein 3): (Segmentation:20-25 somites, RNA in situ) PMID:21623370
